Organism: Rattus norvegicus
Source: Gene Ontology annotations
Aspect: biological process
Further genes annotated only to more specific terms: 800
Evidence codes: IEA electronic annotation

Genes annotated directly (1):
- Hdac6 (histone deacetylase 6): involved in, IEA

GO term: negative regulation of cellular component organization
Any process that stops, prevents, or reduces the frequency, rate or extent of a process involved in the formation, arrangement of constituent parts, or disassembly of cell structures, including the plasma membrane and any external encapsulating structures such as the cell wall and cell envelope.
Identifier: GO:0051129
Synonyms: down regulation of cell organization; down-regulation of cell organization; downregulation of cell organization
Parent terms: is a negative regulation of cellular process; is a regulation of cellular component organization
Regulates: negatively regulates cellular component organization
Child terms with annotated genes: negative regulation of organelle organization (357); negative regulation of very-low-density lipoprotein particle remodeling (6); negative regulation of protein-containing complex assembly (150); negative regulation of cell projection organization (233); negative regulation of syncytium formation by plasma membrane fusion (9); negative regulation of plasma lipoprotein oxidation (2); negative regulation of protein-containing complex disassembly (79); negative regulation of integrin biosynthetic process (1); negative regulation of endocytosis (80); negative regulation of inclusion body assembly (14); negative regulation of cell-substrate junction organization (20); negative regulation of cell junction assembly (45); negative regulation of supramolecular fiber organization (170); negative regulation of extracellular matrix organization (27); negative regulation of adherens junction organization (2); negative regulation of membrane tubulation (2); negative regulation of fusion of virus membrane with host plasma membrane (1); negative regulation of t-circle formation (3); negative regulation of membrane invagination (3); negative regulation of chromatin organization (14); negative regulation of synapse organization (22); negative regulation of barbed-end actin filament capping (4)
